# Opioid abuse

Organism: Homo sapiens
Source: DisGeNET, curated associations
Class: Mental or Behavioral Dysfunction

Associated genes (6):
- C9 (complement C9): score 0.30; CTD; 1 papers
- CES1 (carboxylesterase 1): score 0.30; CTD; 1 papers
- PENK (proenkephalin): score 0.30; CTD; 1 papers
- TTC9 (tetratricopeptide repeat domain 9): score 0.30; CTD; 1 papers
- NAV3 (neuron navigator 3): score 0.30; CTD; 1 papers
- BMPER (BMP binding endothelial regulator): score 0.30; CTD; 1 papers

UMLS: C0029095
